Organism: Mus musculus (genes given as human orthologs)
Source: Harmonizome dataset MPO Gene-Phenotype Associations
Set type: phenotype
Association: gene-phenotype associations from phenotyping studies of knockout mice
Measurement: association by various assays depending on phenotype

Genes (1):
- PDGFRA (platelet derived growth factor receptor alpha)

Set: absent roof plate
absence of the single row of specialized glial cells that occupies the dorsal midline of the developing neural tube along the entire anterior-posterior axis; the roof plate serves as a critical embryonic signaling center for the organization of dorsal neuronal cell types, and acts as a barrier preventing axons and cells migrating across the dorsal midline (Mammalian Phenotype Ontology, MP_0000924)
Link: http://www.informatics.jax.org/searches/Phat.cgi?id=MP:0000924
